Organism: Homo sapiens
Source: ENCORI (starBase), predicted sites supported by Argonaute CLIP-seq

Targets (1255):
AAMP, ABCA1, ABCC10, ABCG2, ABL1, ABLIM1, AC007192.1, AC009779.3, AC011473.4, AC068580.4, AC068946.2, AC126283.1, AC131160.1, AC135050.2, AC253536.7, ACBD5, ACER2, ACP1, ACSL4, ACTR2, ACVR2B, ACVRL1, ADAM19, ADAMTS1, ADAR,
ADAT2, ADCY1, ADCY6, ADCY7, ADCY9, ADD3, ADGRA2, ADGRL1, ADH5, ADM, ADRA2A, ADRA2C, AEN, AFDN, AFF3, AGGF1, AGO1, AGO3, AHCYL1, AHSA1, AKAP11, AKAP13, AKAP8, AL135905.2, AL358472.7,
ALDH1A2, ALG10B, AMBP, AMDHD2, AMFR, AMOTL1, ANK2, ANKIB1, ANKRD52, ANO6, ANPEP, AP000944.5, AP002990.1, AP1S1, AP2B1, APBB2, APEH, APLP1, APPBP2, AR, ARF3, ARHGAP12, ARHGAP31, ARHGAP39, ARHGDIA,
ARHGEF17, ARID3B, ARIH2, ARK2N, ARL1, ARLN, ARMC1, ARMC6, ARPC2, ARRDC3, ASAP1, ASH1L, ATF5, ATG12, ATG16L1, ATG4D, ATG9A, ATL2, ATMIN, ATP2A2, ATP2A3, ATP5F1D, ATP6V0E2, ATP8B1, ATP9A,
ATRX, ATXN1, ATXN10, ATXN2L, ATXN7L3, B3GAT3, B4GALT1, B4GALT5, BAG5, BAHD1, BAZ1B, BAZ2A, BCAR1, BCAS1, BCKDK, BCL2L11, BCL2L2, BCL9L, BCLAF1, BEND4, BET1L, BIN3, BLTP2, BMPR2, BORA,
BPNT1, BPNT2, BRAF, BRCA1, BRD4, BRPF3, BRWD1, BSG, BTBD7, BTBD9, BTG2, BTLA, BTN2A1, BTN3A2, BUB3, BUD23, BX255925.3, C11orf21, C1D, C1orf174, C1orf198, C2CD2, C2orf42, C3orf52, C5orf24,
CAB39, CABP1, CACNA1E, CACUL1, CALD1, CALM3, CALR, CAMK2A, CAMKV, CANT1, CANX, CAP1, CAST, CAV1, CBL, CBR4, CBX2, CBX4, CBX6, CCDC117, CCDC120, CCDC186, CCN1, CCNG1, CCSAP,
CD200, CD276, CD59, CD81, CD93, CDC25B, CDC37, CDC42BPA, CDC42EP2, CDC42EP3, CDC42EP4, CDC42SE1, CDCP1, CDH11, CDK12, CDK16, CDK6, CDK9, CDKN1A, CDKN1B, CDS2, CDV3, CENPB, CENPF, CEP170B,
CEP250, CFL1, CHAC1, CHCHD3, CHD2, CHERP, CHGA, CHGB, CHP1, CHPF2, CIAPIN1, CIT, CITED2, CLDN11, CLIP2, CLSTN1, CMPK1, CMTM4, CMTM6, CMTR1, CNOT12, COG3, COL12A1, COL18A1, COL4A1,
COL5A1, COMMD7, COPS3, COPS6, COPS7A, COPZ1, CORO1C, COX19, CPEB3, CPEB4, CPLX2, CPS1, CPSF7, CPT1A, CRCP, CREB3L2, CREBL2, CREBRF, CRKL, CRTAP, CRY2, CRYAB, CS, CSNK1D, CSNK1G1,
CTAG2, CTIF, CTNS, CTSF, CTXN1, CUX1, CYB561D1, CYB5B, CYTH1, CYTH3, CZIB, DAB2, DAG1, DCAF11, DCAF15, DCAF16, DCAF5, DCAF7, DCLK1, DCLRE1B, DCP1A, DCP2, DCUN1D3, DCUN1D4, DDHD1,
DDI2, DDN, DDT, DDX18, DDX54, DENND4B, DEPP1, DERL1, DFFA, DGCR2, DHCR24, DIAPH1, DIDO1, DIP2A, DIPK2A, DIS3L, DKK3, DLC1, DLGAP1, DLGAP4, DNA2, DNAJA4, DNAJB1, DNAJB2, DNAJB6,
DNAJC14, DNM2, DNPH1, DOLPP1, DPM2, DPY19L1, DPYSL4, DPYSL5, DROSHA, DST, DUSP3, DVL1, DYNLL1, DYRK2, E2F1, E2F3, ECE1, EDA2R, EDC4, EDEM1, EEF1G, EEF2K, EEIG1, EFCAB14, EFNA1,
EGFR, EGR3, EHD3, EHD4, EHF, EIF3H, EIF3J, EIF4E3, EIF4EBP1, EIF4EBP2, EIF4G1, EIF5A2, ELF4, ELL, ELOVL1, ELP5, EML2, EMP1, ENAH, ENC1, ENOPH1, EP400, EPAS1, EPB41, EPB41L4A,
EPC1, EPHA2, EPHB3, EPM2AIP1, EPS8, ERRFI1, ESR1, ETNK1, ETV3, ETV5, EXOC7, EZH1, EZR, FADS1, FADS2, FAHD1, FAM107B, FAM131B, FAM168B, FAM222B, FAM234A, FAM234B, FAM241A, FAM3C, FAM53B,
FAM53C, FAM91A1, FBXL20, FBXO25, FBXO28, FBXO33, FBXO41, FBXW11, FBXW2, FEM1A, FGFR1, FHIP2A, FHL1, FKBP10, FKRP, FLNB, FMN2, FMNL2, FMR1, FNBP1, FNDC3B, FOXJ2, FOXK1, FOXK2, FOXN3,
FOXO3, FOXP1, FRS2, FSTL1, FSTL3, FURIN, FZD3, FZD5, G3BP1, G3BP2, GABRB3, GALNT10, GANAB, GCC1, GDF11, GEMIN8, GFAP, GIGYF1, GINS3, GIT2, GJB1, GK5, GLYCTK, GNA13, GNAI3,
GNAS, GNB1, GNB3, GNG12, GNG4, GNL3L, GOLGB1, GOLM1, GOSR1, GOT2, GPC1, GPC6, GPCPD1, GPR137B, GRAMD1B, GRB10, GRINA, GRIPAP1, GRK3, GSE1, GSK3B, GTF3C4, GTPBP2, GUCD1, GXYLT1,
GYS1, H2AZ2, H2BC15, H4C14, H6PD, HADHA, HAS3, HDAC1, HEG1, HERPUD2, HES7, HGSNAT, HIC2, HIF1AN, HIP1, HIPK2, HIRA, HM13, HMGCS1, HNRNPA2B1, HNRNPA3, HOMER2, HOOK1, HOXB3, HPCAL1,
HS6ST1, HS6ST2, HSD17B4, HSF1, HSPB7, HSPG2, HYCC1, HYCC2, IBA57, ICMT, IFITM10, IFNAR1, IGF2BP1, IGF2R, IGSF3, IKBKE, IL2RB, ILRUN, IMPDH1, INHBB, INO80D, INO80E, INPP5B, INTS14, IP6K1,
IQANK1, IQSEC2, IRF8, IRS4, ISG20L2, IST1, ITGA2, ITGB1, JMJD8, JOSD1, JPT2, KAT6A, KAZALD1, KCTD20, KCTD3, KDM2A, KDM4A, KDSR, KHNYN, KIAA0319L, KIAA0930, KIF1A, KIF1C, KIF3B, KIFC2,
KLF5, KLHL18, KLHL26, KLK8, KMT2D, KRAS, KREMEN1, KXD1, L1CAM, LACC1, LAGE3, LAMC1, LAMP2, LAPTM4B, LARP4, LARP4B, LASP1, LCLAT1, LCP1, LDB1, LDB3, LHFPL2, LIMA1, LIMD1, LIN7C,
LMAN2L, LMBR1L, LMLN, LMNB2, LMO4, LMTK2, LONRF2, LOX, LPCAT1, LPGAT1, LRATD1, LRATD2, LRRC58, LRRC8A, LSM12, LSM14B, LSM4, LSM7, LTBR, LTO1, LTV1, LZTS3, MAD2L2, MAFB, MAGI3,
MANEAL, MAP2K3, MAP2K4, MAP3K14, MAP3K20, MAP3K3, MAP4, MAP4K4, MAP6D1, MAPK1, MAPK11, MAPK14, MAPK1IP1L, MAPK8IP2, MAPK8IP3, MAPKBP1, MARCHF9, MARS2, MAT2A, MAU2, MAVS, MAX, MBD2, MBD3, MBP,
MCAM, MCC, MCM2, MECP2, MEF2D, MEPCE, MGAT5, MID1IP1, MIDEAS, MIDN, MIEF1, MIEF2, MIMS2, MKI67, MLEC, MLLT1, MLLT11, MLLT6, MME, MMP16, MMP24, MMP3, MOB1B, MOB3A, MOBP,
MPHOSPH6, MPRIP, MPZL1, MREG, MRPL19, MRPS10, MRPS18A, MRTFA, MSRB3, MTCH1, MTCL2, MTFR1L, MTHFR, MTMR12, MTPN, MTSS1, MTURN, MXI1, MXRA7, MYH9, MYNN, MYO1C, MYO1D, N4BP1, NADK,
NAGPA, NASP, NAT14, NBR1, NCALD, NCBP2AS2, NCBP3, NCDN, NCLN, NCS1, NDRG2, NDRG4, NDST1, NEBL, NECAB3, NECTIN1, NEK6, NELFB, NES, NETO2, NF1, NFAT5, NFIB, NFIC, NFIX,
NHERF1, NHLRC2, NHSL3, NIN, NKAPD1, NMD3, NNAT, NOL8, NONO, NOP9, NOTCH1, NOTCH2, NPC1, NPNT, NPTX1, NR2C2, NR4A2, NR6A1, NREP, NRIP1, NSD2, NSMF, NT5C2, NT5C3B, NT5DC3,
NTN4, NUB1, NUBP1, NUCLEOLIN, NUDT16, NUDT21, NUFIP2, NUP58, OCIAD1, OCRL, ORMDL1, ORMDL3, OSBP, OSBPL3, OSTM1, OTUB1, OTUD7B, OXCT1, OXR1, PACSIN3, PAFAH1B1, PAK3, PANX1, PAQR6, PARD6G,
PARM1, PAWR, PBRM1, PBX1, PCBP4, PCDH1, PCDHGA1, PCDHGA10, PCDHGA11, PCDHGA12, PCDHGA2, PCDHGA3, PCDHGA4, PCDHGA5, PCDHGA6, PCDHGA7, PCDHGA8, PCDHGA9, PCDHGB1, PCDHGB2, PCDHGB3, PCDHGB4, PCDHGB5, PCDHGB6, PCDHGB7,
PCDHGC3, PCDHGC4, PCDHGC5, PCSK6, PDGFB, PDK1, PDLIM7, PDPK1, PDPR, PEA15, PEAK1, PECAM1, PGAP3, PHC2, PHF13, PHLDA3, PHLDB2, PHLPP1, PHTF2, PI4KB, PIEZO1, PIGG, PIGS, PIK3C2A, PIK3R2,
PIK3R3, PINX1, PIP4K2B, PIP4P1, PISD, PITPNA, PKIA, PKM, PLA2G12A, PLA2G4F, PLAU, PLCB2, PLCG1, PLEC, PLEKHA6, PLEKHB1, PLEKHB2, PLEKHH1, PLEKHN1, PLPP2, PLXNA2, PLXNB2, PMF1, PMM2, PNKD,
PNPLA3, PNRC2, PODXL, POFUT1, POLDIP2, POLE, POLR3G, POMT2, POU2F1, PPARA, PPARGC1B, PPIL2, PPM1A, PPM1F, PPP2R2A, PPP3CB, PPP4R3A, PPP6R2, PRDM1, PREB, PRELID2, PRELID3B, PRKAA2, PRKAB2, PRKACA,
PRKAR1A, PRKAR2B, PRKCB, PRKCH, PRKCI, PRMT1, PRMT7, PRPF40A, PRR12, PRSS8, PSAT1, PSD3, PSMD8, PSME3IP1, PSME4, PSMG4, PTAR1, PTDSS1, PTGFRN, PTOV1, PTP4A1, PTPDC1, PTPN12, PTPN5, PTPRE,
PTPRN, PTPRS, PTTG1IP, QKI, QSOX2, RAB11FIP3, RAB13, RAB3D, RACGAP1, RAD1, RAD21, RAD23B, RAD54L2, RAF1, RANGAP1, RAP1GAP2, RAP2B, RAPH1, RARG, RASAL2, RASSF5, RB1CC1, RBBP4, RBFOX2, RBM17,
RBM5, RBM8A, RBSN, RCC2, RCHY1, RDH11, RECQL4, REST, RETSAT, RFTN1, RGP1, RHOBTB1, RIC1, RICTOR, RIMOC1, RIMS2, RIT1, RLIM, RND3, RNF10, RNF169, RNF216, RNF26, RNF38, RNF4,
RNF43, RNF44, RPAIN, RPL18, RPL27A, RPRD1B, RPS6KA3, RRBP1, RRP36, RYBP, S100A13, S100PBP, S1PR2, SAR1A, SATB2, SCAF11, SCAMP2, SCAMP5, SCARA3, SCD, SCN1A, SCN2B, SDHD, SEC16A, SEC22A,
SEC22C, SEC24A, SEC24C, SECISBP2, SEH1L, SEMA4C, SEMA7A, SEPTIN11, SERBP1, SERPINE1, SESN1, SESN2, SF3B5, SGCB, SGMS2, SGPL1, SGSH, SGTB, SH2B1, SH3BGRL2, SH3GL1, SH3GL2, SHANK3, SHC1, SHISA5,
SHROOM2, SHTN1, SIGIRR, SIK1, SIN3B, SIT1, SLC12A5, SLC19A1, SLC1A2, SLC22A23, SLC23A2, SLC25A30, SLC25A39, SLC25A44, SLC26A6, SLC29A1, SLC2A13, SLC35A4, SLC35A5, SLC35B4, SLC35E2B, SLC35F2, SLC37A4, SLC38A1, SLC38A12,
SLC39A1, SLC39A14, SLC39A9, SLC44A2, SLC48A1, SLC52A2, SLC6A15, SLC6A17, SLC6A6, SLC6A8, SLC7A1, SLC7A6, SLC9A1, SMAD3, SMAD6, SMARCC1, SMARCD1, SMC1A, SMCR8, SMG1, SMG5, SNRK, SNRPN, SNTB2, SNU13,
SNURF, SNX12, SNX27, SNX6, SOCS3, SOCS4, SOCS5, SON, SORD, SOX2, SOX21, SOX7, SPATA2, SPATA2L, SPEN, SPIRE1, SPR, SPRED2, SPRY4, SPRYD3, SPTLC2, SPTY2D1, SQSTM1, SREBF2, SRPK1,
SRSF1, SRSF6, SS18, SSR1, ST13, ST3GAL1, ST3GAL2, ST3GAL4, STARD3, STARD4, STARD8, STAT1, STC1, STC2, STEAP4, STIMATE, STK11, STK25, STK35, STK38L, STK4, STOML1, STRN4, STX16, STXBP5,
SUDS3, SUMF2, SUMO2, SUN1, SURF4, SVIP, SYN2, SYNE3, SYNGR2, SYNJ2BP, SYNM, SYNRG, SYP, SYT7, TACC1, TACO1, TAF5L, TAL1, TANC1, TANC2, TAOK1, TARS2, TBC1D14, TBC1D2B, TBCD,
TBL1X, TBL1XR1, TBX3, TDP2, TEAD1, TENT5C, TET2, TET3, TEX261, TFRC, TGFBR1, TGFBR2, TGFBR3, THOC5, THY1, TIMCC, TIMP2, TIMP3, TK1, TK2, TKT, TLL1, TM4SF18, TMCC1, TMED10,
TMEM107, TMEM109, TMEM129, TMEM131, TMEM140, TMEM164, TMEM167A, TMEM178B, TMEM181, TMEM184A, TMEM245, TMEM94, TMEM97, TMOD2, TMT1B, TMTC1, TMTC4, TNFAIP1, TNFRSF1B, TNKS, TNRC6B, TNRC6C, TNS1, TOB2, TOP1,
TOR1A, TP53BP2, TP53INP1, TPI1, TPPP, TRAF3, TRAF4, TRAK1, TRAM1, TRAM2, TRAPPC2L, TRIB1, TRIB2, TRIM2, TRIM25, TRIM41, TRIM65, TRIM71, TRPC4AP, TSKU, TSPAN14, TSPAN18, TTC9, TTYH3, TUBD1,
TUFM, TUSC2, TXLNA, TXNIP, TXNRD1, UBA52, UBAC2, UBALD2, UBE2D4, UBE2J1, UBE2J2, UBE2O, UBE2R2, UBE2W, UBE2Z, UBE4A, UBFD1, UBN1, UBN2, UCK1, UFC1, UGGT1, UHMK1, UNC13B, UNC80,
UNG, UNK, UNKL, UQCRC1, USF3, USO1, USP2, USP3, USP31, USP46, USP48, USP54, USP8, UTP25, UXS1, VAMP1, VAMP2, VANGL2, VCL, VEGFA, VKORC1, VPS13C, WASF1, WDFY1, WDR26,
WDR37, WNK1, WNT5A, WTAP, WWC2, WWTR1, XIAP, XRN1, XXYLT1, XYLT1, YIPF5, YPEL1, YTHDF2, YY1, ZBED10P, ZBED4, ZBTB34, ZBTB39, ZBTB6, ZBTB7A, ZBTB7B, ZC3H4, ZC3HAV1L, ZDHHC11, ZFAND6,
ZFP36L1, ZFP36L2, ZMAT2, ZMIZ1, ZMPSTE24, ZNF239, ZNF254, ZNF280D, ZNF324, ZNF33A, ZNF354B, ZNF37A, ZNF395, ZNF451, ZNF512B, ZNF605, ZNF609, ZNF614, ZNF618, ZNF644, ZNF655, ZNF689, ZNF695, ZNF710, ZNF746,
ZNF76, ZNF827, ZNRF2, ZRANB1, ZSWIM8

microRNA: hsa-miR-874-3p
